Organism: Sus scrofa
Source: Gene Ontology annotations
Aspect: biological process
Evidence codes: IEA electronic annotation

Genes annotated directly (1):
- CCN3 (cellular communication network factor 3): involved in, IEA

GO term: endothelial cell-cell adhesion
The attachment of an endothelial cell to another endothelial cell via adhesion molecules.
Identifier: GO:0071603
Parent terms: is a epithelial cell-cell adhesion
